Organism: Caenorhabditis elegans
Source: Gene Ontology annotations
Aspect: biological process
Evidence codes: IEA electronic annotation; IMP mutant phenotype

Genes annotated directly (5):
- bub-1 (Mitotic checkpoint serine/threonine-protein kinase bub-1): involved in, IMP (happens during WBls:0000109; occurs in intestinal cell) PMID:19526056
- gld-3 (Defective in germ line development protein 3): involved in, IMP PMID:12431376
- sep-1 (Separin homolog sep-1): involved in, IEA
- tbg-1 (Tubulin gamma chain): involved in, IEA
- ZK430.5 (separase): involved in, IEA

Further genes annotated to more specific terms (179):
cdl-1, him-18, bmk-1, atx-2, npp-20, elc-1, F25B3.4, gpr-2, mab-10, spe-6, ima-2, zhp-4, egg-3, spd-1, cls-1, mcm-7, hcp-3, mel-28, rad-54.L, capg-2, ZC155.2, klp-15, gpr-1, rec-1, rde-3,
knl-1, hcp-6, htp-2, spd-3, czw-1, npp-13, him-5, wapl-1, plk-1, klp-7, let-92, cpar-1, his-74, npp-10, hcp-2, smz-2, htp-3, zhp-3, kgb-1, lin-29, pph-1, syp-4, mix-1, rmh-2, klc-2,
syp-2, scc-3, brc-1, ima-3, rsa-1, lem-4, dpy-28, rmh-1, rfs-1, mei-1, zen-4, pzf-1, nud-2, mus-81, cul-2, egg-4, R06C7.2, fzy-1, cls-3, ska-1, tofu-6, lem-3, atl-1, eri-1, top-3A,
ify-1, cep-1, zim-3, gcna-1, lin-5, rod-1, rmif-2, spch-1, rbx-1, ani-1, cyb-3, syp-5, spo-11, air-2, fcd-2, spdl-1, kle-2, mek-1, slx-1, rde-2, zyg-11, kca-1, dpy-26, knl-3, hcp-4,
smc-4, egg-5, ccep-290, cin-4, puf-8, him-17, lis-1, htp-1, bir-1, sdc-3, gsp-4, hcp-1, rmd-1, tpxl-1, klp-18, cdc-14, rad-51, pch-2, zhp-1, rack-1, apc-11, T16G12.7, F35H10.5, him-3, syp-3,
his-72, smo-1, maph-9, him-6, zim-1, Y48E1C.1, ndc-80, csr-1, dog-1, szy-20, cls-2, pph-4.1, cyp-31A3, msh-5, tac-1, cosa-1, top-2, csc-1, F20D6.9, klp-19, scc-2, unc-116, zhp-2, eme-1, him-10,
capg-1, cyp-31A2, F52H3.6, rec-8, ppfr-1, air-1, smz-1, his-71, R05D3.12, scc-1, cyk-4, gei-17, lpin-1, klc-1, gskl-1, zim-2, his-69, him-14, him-8, helq-1, rad-54.B, smc-5, C09H5.7, his-70, meic-1,
dpy-27, xpf-1, gsp-3, ZK354.9

GO term: nuclear division
The division of a cell nucleus into two nuclei, with DNA and other nuclear contents distributed between the daughter nuclei.
Identifier: GO:0000280
Parent terms: is a organelle fission
Child terms with annotated genes: meiotic nuclear division (131); mitotic nuclear division (80)
